# pyroglutamyl-peptidase activity

Organism: Sus scrofa
Source: Gene Ontology annotations
Aspect: molecular function
Evidence codes: IEA electronic annotation

Catalysis of the release of the N-terminal pyroglutamyl group from a peptide or protein.

Genes annotated directly (3):
- TRHDE (thyrotropin releasing hormone degrading enzyme): enables, IEA
- PGPEP1 (pyroglutamyl-peptidase I): enables, IEA
- PGPEP1L (pyroglutamyl-peptidase I like): enables, IEA

Identifier: GO:0016920
Parent terms: is a cysteine-type peptidase activity; is a omega peptidase activity
